Organism: Rattus norvegicus
Source: Wikipathways, Enrichment Map gene sets

Genes (19):
- Pik3c2b (phosphatidylinositol-4-phosphate 3-kinase, catalytic subunit type 2 beta)
- Mapk12 (mitogen-activated protein kinase 12)
- Akt2 (AKT serine/threonine kinase 2)
- Sphk2 (sphingosine kinase 2)
- S1pr1 (sphingosine-1-phosphate receptor 1)
- Sphk1 (sphingosine kinase 1)
- Gnai1 (G protein subunit alpha i1)
- Akt1 (AKT serine/threonine kinase 1)
- Mapk1 (mitogen activated protein kinase 1)
- Plcb3 (phospholipase C beta 3)
- S1pr3 (sphingosine-1-phosphate receptor 3)
- Plcb2 (phospholipase C, beta 2)
- Mapk4 (mitogen-activated protein kinase 4)
- Akt3 (AKT serine/threonine kinase 3)
- Mapk3 (mitogen activated protein kinase 3)
- Gnai3 (G protein subunit alpha i3)
- Plcb1 (phospholipase C beta 1)
- Smpd2 (sphingomyelin phosphodiesterase 2)
- Asah1 (N-acylsphingosine amidohydrolase 1)

Pathway: S1P receptor signal transduction
Identifier: WP1312
